Disease: Polyarthritis, Juvenile, Rheumatoid Factor Positive
Species: Homo sapiens
Database: DisGeNET, all sources
UMLS: C4704862
Class: Disease or Syndrome

Score 0.3 or more (131):
- ACP3 (acid phosphatase 3)
- ADCY7 (adenylate cyclase 7)
- ALOX12 (arachidonate 12-lipoxygenase, 12S type)
- AQP9 (aquaporin 9)
- AREG (amphiregulin)
- RERE (arginine-glutamic acid dipeptide repeats)
- BTG1 (BTG anti-proliferation factor 1)
- C8B (complement C8 beta chain)
- CALD1 (caldesmon 1)
- CD8B (CD8 subunit beta)
- CD14 (CD14 molecule)
- CLU (clusterin)
- CREM (cAMP responsive element modulator)
- CTLA4 (cytotoxic T-lymphocyte associated protein 4)
- DAPK1 (death associated protein kinase 1)
- GADD45A (growth arrest and DNA damage inducible alpha)
- DDIT3 (DNA damage inducible transcript 3)
- HBEGF (heparin binding EGF like growth factor)
- DUSP1 (dual specificity phosphatase 1)
- DUSP2 (dual specificity phosphatase 2)
- DUSP4 (dual specificity phosphatase 4)
- EGF (epidermal growth factor)
- EGR1 (early growth response 1)
- ELF2 (E74 like ETS transcription factor 2)
- CTTN (cortactin)
- ETV6 (ETS variant transcription factor 6)
- FCGR1A (Fc gamma receptor Ia)
- FOS (Fos proto-oncogene, AP-1 transcription factor subunit)
- FOSB (FosB proto-oncogene, AP-1 transcription factor subunit)
- FOSL2 (FOS like 2, AP-1 transcription factor subunit)
- GMPR (guanosine monophosphate reductase)
- GNG11 (G protein subunit gamma 11)
- GP1BB (glycoprotein Ib platelet subunit beta)
- CXCL1 (C-X-C motif chemokine ligand 1)
- H2AC8 (H2A clustered histone 8)
- NRG1 (neuregulin 1)
- HSPA6 (heat shock protein family A (Hsp70) member 6)
- IGF1R (insulin like growth factor 1 receptor)
- IL1RN (interleukin 1 receptor antagonist)
- CXCR2 (C-X-C motif chemokine receptor 2)
- ITGA2B (integrin subunit alpha 2b)
- ITGB5 (integrin subunit beta 5)
- JUN (Jun proto-oncogene, AP-1 transcription factor subunit)
- KCNJ15 (potassium inwardly rectifying channel subfamily J member 15)
- KRAS (KRas proto-oncogene, GTPase)
- LPP (LIM domain containing preferred translocation partner in lipoma)
- SMAD3 (SMAD family member 3)
- MAP2 (microtubule associated protein 2)
- MSN (moesin)
- NR4A2 (nuclear receptor subfamily 4 group A member 2)
- OLR1 (oxidized low density lipoprotein receptor 1)
- OSM (oncostatin M)
- PER1 (period circadian regulator 1)
- PGM5 (phosphoglucomutase 5)
- PLAUR (plasminogen activator, urokinase receptor)
- PLOD2 (procollagen-lysine,2-oxoglutarate 5-dioxygenase 2)
- MAPK1 (mitogen-activated protein kinase 1)
- PROS1 (protein S)
- SLC2A3 (solute carrier family 2 member 3)
- SLC11A1 (solute carrier family 11 member 1)
- STAT3 (signal transducer and activator of transcription 3)
- STIM1 (stromal interaction molecule 1)
- TCF7L2 (transcription factor 7 like 2)
- TFDP1 (transcription factor Dp-1)
- TFPI (tissue factor pathway inhibitor)
- THBS1 (thrombospondin 1)
- TNFAIP6 (TNF alpha induced protein 6)
- TUBB2A (tubulin beta 2A class IIa)
- UBE2E1 (ubiquitin conjugating enzyme E2 E1)
- RNF103 (ring finger protein 103)
- CXCR4 (C-X-C motif chemokine receptor 4)
- NR4A3 (nuclear receptor subfamily 4 group A member 3)
- DYSF (dysferlin)
- H2BC8 (H2B clustered histone 8)
- MAD1L1 (mitotic arrest deficient 1 like 1)
- TNFRSF10C (TNF receptor superfamily member 10c)
- CD83 (CD83 molecule)
- KLF4 (KLF transcription factor 4)
- B4GALT5 (beta-1,4-galactosyltransferase 5)
- PCYT1B (phosphate cytidylyltransferase 1B, choline)
- UBE3C (ubiquitin protein ligase E3C)
- MTSS1 (MTSS I-BAR domain containing 1)
- FCHSD2 (FCH and double SH3 domains 2)
- RHOBTB1 (Rho related BTB domain containing 1)
- PLK2 (polo like kinase 2)
- WASF3 (WASP family member 3)
- FAXDC2 (fatty acid hydroxylase domain containing 2)
- BTG3 (BTG anti-proliferation factor 3)
- PACSIN2 (protein kinase C and casein kinase substrate in neurons 2)
- R3HDM2 (R3H domain containing 2)
- TNIK (TRAF2 and NCK interacting kinase)
- BLTP3B (bridge-like lipid transfer protein family member 3B)
- AVL9 (AVL9 cell migration associated)
- TTLL5 (tubulin tyrosine ligase like 5)
- STAB1 (stabilin 1)
- KAT6B (lysine acetyltransferase 6B)
- MAFF (MAF bZIP transcription factor F)
- TNFAIP8 (TNF alpha induced protein 8)
- SIPA1L1 (signal induced proliferation associated 1 like 1)
- FOXP1 (forkhead box P1)
- ASAP1 (ArfGAP with SH3 domain, ankyrin repeat and PH domain 1)
- MEX3C (mex-3 RNA binding family member C)
- MS4A4A (membrane spanning 4-domains A4A)
- WWOX (WW domain containing oxidoreductase)
- RBM47 (RNA binding motif protein 47)
- FAM20A (FAM20A golgi associated secretory pathway pseudokinase)
- ETNK1 (ethanolamine kinase 1)
- ZFAND3 (zinc finger AN1-type containing 3)
- HERPUD2 (HERPUD family member 2)
- NDEL1 (nudE neurodevelopment protein 1 like 1)
- SH3BGRL2 (SH3 domain binding glutamate rich protein like 2)
- AKAP19 (A-kinase anchoring protein 19)
- MAML2 (mastermind like transcriptional coactivator 2)
- ACRBP (acrosin binding protein)
- AOPEP (aminopeptidase O (putative))
- MIR22HG (MIR22 host gene)
- SLC22A16 (solute carrier family 22 member 16)
- ANKRD9 (ankyrin repeat domain 9)
- BEND2 (BEN domain containing 2)
- CMTM2 (CKLF like MARVEL transmembrane domain containing 2)
- SIK1 (salt inducible kinase 1)
- RASGEF1B (RasGEF domain family member 1B)
- CAMSAP1 (calmodulin regulated spectrin associated protein 1)
- ZFC3H1 (zinc finger C3H1-type containing)
- APOBEC3A (apolipoprotein B mRNA editing enzyme catalytic subunit 3A)
- C9orf72 (C9orf72-SMCR8 complex subunit)
- JMJD1C (jumonji domain containing 1C)
- NEAT1 (nuclear paraspeckle assembly transcript 1)
- TREML1 (triggering receptor expressed on myeloid cells like 1)
- LILRA5 (leukocyte immunoglobulin like receptor A5)
- MYZAP (myocardial zonula adherens protein)
